THAP6 (THAP domain containing 6)
Homo sapiens, ChEA3 tissue library, prostate

Content: genes co-expressed with the factor in samples of this tissue

Co-expressed genes (300):
SLC60A2, ZDHHC15, ZNF713, POU5F2, ZNF382, ASPA, NPAP1, CTCFL, ATAD2B, OPRM1, ZNF225, CCDC171, ZFP14, ZNF611, ACTR3C, ZNF527, SPATA6L, ZNF674, ZNF667, MBD5, MLANA, ZNF568, TMC2, SANBR, ZNF660,
GABPB2, CFAP221, AC000367.1, ZNF283, TTC34, RP11-111M22.2, GPR155, ZNF431, ZNF233, EFCAB6, AGO3, CTC-281F24.3, ZNF506, PCDHGA8, MEFV, ADH4, ZNF430, CARF, SPATA17, SLC1A6, C5AR2, LHFPL5, ZNF347, KRABD5, PRDM5,
NIBAN3, PDE6A, ZNF141, CCDC30, TAC4, ZNF470, GPR137C, CCDC66, ZNF793, POC1B, DLEU1, ZC3H12D, ZNF891, TCEANC2, ACSM2B, SLFN12L, ZNF200, FAM47E, TEX9, OLA1P3, PRDM7, TSPAN19, LRRC74B, ZNF850, ZNF790,
GPLD1, ZNF493, WDR31, PTCHD1, HYKK, ABRAXAS1, SCRG1, ARHGAP15, KIF6, IGFL4, RPP14, TET2, PLEKHA5, ZNF529, GDAP2, LRRC19, SLC25A53, SLC14A2, CYB5R5, ZNF268, NXNL2, ZNF562, RP11-454F8.2, ZNF234, TYW5,
RP11-307A17.2, CHRNA7, CTD-2245F17.3, NANOG, ZNF26, ITK, ZNF670-ZNF695, CORIN, MTO1, PCDHA4, MORN3, TMEM266, RAD51D, ALG11, LRP2BP, CYP20A1, LRRC57, TMEM192, ZNF429, ZNF626, EVI5, WHAMMP2, TRMT10B, FAM221A, ZNF280D,
DELEC1, AP3B2, GYG2P1, RNF125, FCRL5, ZNF426, HOOK3, KCNV1, TRIM73, AC156455.2, ZNF37A, CTD-2554C21.2, AL023806.1, SLC35A3, SCAI, SPEF2, RP11-74M13.4, ZNF85, CCDC125, GALR1, C2orf81, RP11-15J10.8, AKR1B15, KIR3DX1, TBCK,
F2RL2, FAM227A, METTL8, ZNF774, INTS6, KLHL6, ZBTB25, ATP6V0A2, PPP5D1P, ZNF570, ZNF333, FOXL2NB, LCN15, ZNF101, DMAC2L, SLC7A14, ABCA9, TUT4, RGR, ADGRE2, TRMT9B, ZNF546, AP4S1, SHPRH, CEP43,
B4GALNT2, KLF8, ZNF621, PGBD4, RP11-484L7.2, DNAL1, NUGGC, CACNA1A, GK5, ARL10, ERVW-1, ZNF708, USHBP1, CPN2, TRIM33, NPHP3, ABHD18, RP11-226E21.4, CAPS2, CATSPERG, CTD-2311M21.2, MPV17L, TIGD1, HELB, SAG,
TPH2, USP33, TRIM72, ZBTB8B, TMEM116, UBN2, CCDC122, C3orf62, PGBD2, ZNF555, AC073333.1, ABCB5, GPALPP1, FGF13, ZNF37BP, ZNF557, DRC8, C4BPB, ZNF321P, ZNF383, ZNF250, PCBD2, WHAMMP3, KLRD1, LIN28A,
SLC35E3, ODF2L, HLA-DQA1, PUS7L, BBIP1, AP002962.1, SLC16A7, TMEM213, ANKLE1, HCAR1, FAM241A, CA5A, NOTCH2NLA, ZNF519, CFAP97D1, EPPIN, AMN1, PARP8, RP11-455G16.1, TPRXL, SLC27A5, SMAD2, LRCH3, CHP2, C12orf76,
HYCC2, MED28, ZNF445, CREBRF, RP5-1000K24.2, LINC02898, IRAK1BP1, REL, CDKL5, ZNF540, GADL1, MACROD2, ZNF284, ZNF136, TM2D1, DPH6, DPY19L3, ICA1L, SENP7, STK33, TCAF2, CRYBB2P1, EYS, TEX35, HAUS3,
RPS6KA5, SHC4, FAM106A, SCN1A, EFHC1, ZRANB3, PINLYP, CLN5, SSTR2, CACNG8, N4BP2, CA5B, ZBTB37, SLC24A4, FFAR2, ZBTB8A, GVQW1, ZNF780A, MDM4, SHE, TMEM236, FBXL2, HTRA4, FSIP2, ALG14
